# cabinding

Organism: Homo sapiens
Source: Harmonizome dataset GeneRIF Biological Term Annotations
Set type: biological term
Association: gene-biological term associations from literature-supported statements describing functions of genes
Measurement: association by literature curation

Genes (7):
TNPO3 TRDN HRC ATP2A2 CALB1 OTOF CPSF6
